cataract 5 multiple types
Rattus norvegicus, Alliance of Genome Resources disease annotations

A cataract that has material basis in heterozygous mutation in the gene that encodes heat-shock transcription factor-4 (HSF4) on chromosome 16q22.

Identifier: DOID:0110255
Synonyms: CAM; Cataract, Marner Type; CTM; CTRCT5; early onset cataract; HSF4-RELATED DISORDER
Parent terms: is a autosomal dominant disease; is a cataract
Evidence codes: IEA electronic annotation

Associated genes (1):
- Hsf4 (heat shock transcription factor 4): implicated via orthology, IEA based on HSF4 (Hsa), Hsf4 (Mmu)
